# Gestational Trophoblastic Disease

Organism: Homo sapiens
Source: miEAA, HMDD precursor

microRNAs (4):
- hsa-mir-520a
- hsa-mir-520h
- hsa-mir-518b
- hsa-mir-525
